# BHLHE22 (basic helix-loop-helix family member e22)

Organism: Homo sapiens
Source: ChEA3, GTEx co-expression library
Content: the 300 genes whose expression follows the factor's most closely across GTEx samples

Co-expressed genes (300):
CPLX2, GRIA1, NEUROD2, BTBD3, NEUROG2, ATP6V1G2, LINC02552, CABP7, GRM1, AKAIN1, NOS1AP, RIMS1, SLC17A7, MEGF11, PSIP1, NRIP3, B4GALT6, CA10, C14orf132, LINC02070, CNIH2, PVALB, SLC8A2, ADAM22, KCND2,
BSPH1, GPRIN1, DAB1, AGAP2, ARHGEF33, SAMD14, IGSF21, OPCML, ADAM11, ELAVL3, SH3GL2, GALNT9, MGAT3, TMEM151B, GPR162, GRIA4, PTK2B, NRXN2, BEND6, SNAP25, IQSEC3, FABP7, CNKSR2, TRIM67, SBK1,
CALN1, TTC9B, NREP, KCNQ2, CPNE6, CDH22, ENO2, CPLX4, APBA2, PTPRR, IGLON5, CCDC177, CDK5R1, PPP1R9B, FAM241B, NPTX1, SMIM18, B4GALNT1, STXBP5L, TRIM9, RIPPLY2, SPHKAP, MAPK8IP2, CADM3, NRN1,
GALNT13, DIRAS2, FSTL5, CLVS2, KCNA1, NPTXR, C20orf204, RTN4R, RASGRF1, SYT3, CACNG2, CAMK4, PRRT1, ZBTB18, DISP2, SCN2A, SNAP91, ADD2, PAX6, KCNC1, GRIK2, SEZ6L, PCLO, SRGAP3, SKOR1,
MYT1, RNF112, GPR137C, CNTN1, PPM1H, ABCG4, TRIM46, STXBP1, BSN, KLC1, OIP5-AS1, SHF, RAB39B, SLC12A5, SKA2, AMER3, PRPSAP2, MMP24, CDH10, STMN2, PAK5, SHISA6, SEPTIN3, CTXND1, KCTD8,
GABRD, RIT2, GABRB2, STX1B, KCNJ3, SYT4, GOLGA7B, TRAF3, YPEL4, CALM1, SPTBN4, ZIC5, PSD3, ATP6V0E2, DNM3, FAM131B, DEAF1, RASGEF1C, SYNGR1, DGCR5, CCNI2, KIF3A, NDRG3, HPCAL4, GPM6A,
PCDHGC4, SHISA8, KRT222, SSTR2, TIAM1, KIAA0513, ZNF382, SRRM4, NEUROD6, VSX1, ENTREP2, PDZD4, BEGAIN, ETV1, ANP32E, GABRA1, PGBD5, NHLH2, SHANK1, CAMK2B, PPFIA4, KCNJ9, TMEM178A, GABRA6, EN2,
SYT9, CAMKK2, ARK2C, GNG13, CBLN1, TMEM132E, FBXO41, GPHN, ZIC4, WSCD2, SMIM13, KCNK9, ZP2, OR1F1, CBLN3, PCDHA8, SLC1A6, NDRG4, CACNG8, CACNB4, KCTD2, GPR83, TRPM3, NTM, CDH18,
MIR124-1HG, RHBDL1, CHN2, NRXN3, ZIC3, ZIC2, FGF3, TTC7B, VAX2, SPTAN1, SCRN1, ASIC2, KCNJ6, DNM1, GRID2, CCSAP, SPOCK1, SV2B, NEUROD1, HTR5A, TDRKH-AS1, XKR7, CLVS1, RBFOX3, PCDHA5,
LGALS16, TMEM266, SRRM3, SAMD10, SPOCK2, CXXC5, MICU3, PRRT2, CACNG7, AP3B2, KCNN1, KCNK1, SLC6A7, ZIC1, EID2B, PWAR6, CNPY1, TMEM145, UNC80, SYT2, KIF5C, SNAP25-AS1, GACAT2, CYFIP2, DLGAP1,
GRIN2C, NSMF, PURG, CRTC1, EPHA5, ACTL6B, CLASP2, RUNDC3A, LINC02693, DOC2B, FBXO44, ATP2B3, APBB1, NMNAT2, KLC2, GDAP1L1, RALYL, ADGRL1, TUBB4A, AAK1, MADD, TAOK3, DLG4, PKIB, FAM131C,
KCNAB3, UNC13C, NAP1L2, CELF4, CNTNAP1, SALL2, CCDC175, MICAL2, MAST1, RELN, SIDT1, RAB15, AFF2, SSTR4, JPH4, BARHL2, CARMIL2, MBLAC2, FEZF2, SLC25A22, PRKCG, DOK6, UNC5A, MAGEE2, REEP2
